phospholipid-hydroperoxide glutathione peroxidase activity
Caenorhabditis elegans, Gene Ontology annotations

Catalysis of the reaction: a hydroperoxy polyunsaturated fatty acid + 2 glutathione = a hydroxy polyunsaturated fatty acid + glutathione disulfide + H2O.

Identifier: GO:0047066
Parent terms: is a peroxidase activity
Aspect: molecular function
Evidence codes: IMP mutant phenotype

Genes annotated directly (1):
- gpx-1 (Glutathione peroxidase 1): enables, IMP PMID:21980510
